Organism: Homo sapiens
Source: Harmonizome dataset GO Molecular Function Annotations 2023
Set type: molecular function
Association: gene-molecular function associations from curated gene annotations
Measurement: association by literature curation

Genes (1):
- DHPS (deoxyhypusine synthase)

Set: deoxyhypusine synthase activity
Catalysis of the reaction: [eIF5A-precursor]-lysine + spermidine = [eIF5A-precursor]-deoxyhypusine + propane-1,3-diamine. Four sub-reactions have been identified,in which the intermediates remain tightly associated with the enzyme: spermidine + NAD+ = dehydrospermidine + NADH; dehydrospermidine + [enzyme]-lysine = N-(4-aminobutylidene)-[enzyme]-lysine + propane-1,3-diamine; N-(4-aminobutylidene)-[enzyme]-lysine + [eIF5A-precursor]-lysine = N-(4-aminobutylidene)-[eIF5A-precursor]-lysine + [enzyme]-lysine; N-(4-aminobutylidene)-[eIF5A-precursor]-lysine + NADH + H+ = [eIF5A-precursor]-deoxyhypusine + NAD+. (Gene Ontology, GO_0034038)
Link: http://amigo.geneontology.org/amigo/term/GO:0034038
